GO term: mitochondrial electron transport, NADH to ubiquinone
Species: Dictyostelium discoideum
Database: Gene Ontology annotations
Description: The transfer of electrons from NADH to ubiquinone that occurs during oxidative phosphorylation.
Identifier: GO:0006120
Synonyms: oxidative phosphorylation, NADH to ubiquinone
Parent terms: is a aerobic electron transport chain; part of mitochondrial ATP synthesis coupled electron transport
Aspect: biological process
Evidence codes: IBA biological aspect of ancestor; IEA electronic annotation; IMP mutant phenotype

Genes annotated directly (4):
- DDB_G0284799 (CHCH domain-containing protein): involved in, IEA
- roco4 (ROCO family protein kinase): acts upstream of or within, IMP PMID:34568343
- ndufv2 (NADH dehydrogenase): involved in, IBA; IEA
- DDB_G0285021 (hypothetical protein): involved in, IEA

Genes annotated directly: involved in, IBA (6):
ndufs8 dgk nad7 nad11 DDB_G0267552 ndufv1
